# Cul7-RING ubiquitin ligase complex (GO:0031467)

Organism: Mus musculus
Source: miEAA, GO Annotations indirect mature

microRNAs (1):
- mmu-miR-30e-5p
